MP_INCREASED_CIRCULATING_FRUCTOSAMINE_LEVEL
Mus musculus, MSigDB 2026.2.Mm, Mammalian Phenotype Ontology

increase in the concentration in the blood of total non enzymatic glycated proteins in the blood

Exact source: MP:0010087

Members (31):
Rab5c, Gosr2, Plac9, Cyb561, Arrdc5, Irak1, Gck, Rpl26, Sirt4, Cib2, Scnn1b, Slc24a4, Lepr, Pkd2l2, Sbno1, Abcb11, Glra2, Bhlhe40, Gsdme, Bbs5, Akap9, F2, Pex3, Afmid, Myt1l,
Lbp, Plekhg1, Nubp2, Duoxa2, Dnajc17, Fam53b
